Organism: Homo sapiens
Source: miEAA, GO Annotations indirect mature

microRNAs (89):
- hsa-let-7d-5p
- hsa-let-7i-5p
- hsa-miR-103a-3p
- hsa-miR-10a-3p
- hsa-miR-1207-5p
- hsa-miR-128-3p
- hsa-miR-1295b-3p
- hsa-miR-155-5p
- hsa-miR-15a-5p
- hsa-miR-15b-5p
- hsa-miR-16-5p
- hsa-miR-187-5p
- hsa-miR-1910-3p
- hsa-miR-193a-5p
- hsa-miR-195-5p
- hsa-miR-214-3p
- hsa-miR-221-3p
- hsa-miR-222-3p
- hsa-miR-2682-5p
- hsa-miR-26b-5p
- hsa-miR-296-3p
- hsa-miR-302b-5p
- hsa-miR-302c-5p
- hsa-miR-302d-5p
- hsa-miR-30b-5p
- hsa-miR-3143
- hsa-miR-3162-3p
- hsa-miR-3202
- hsa-miR-320a-3p
- hsa-miR-335-5p
- hsa-miR-338-5p
- hsa-miR-34b-5p
- hsa-miR-3529-3p
- hsa-miR-3619-5p
- hsa-miR-3918
- hsa-miR-3960
- hsa-miR-424-5p
- hsa-miR-4287
- hsa-miR-433-3p
- hsa-miR-4436b-3p
- hsa-miR-4467
- hsa-miR-4469
- hsa-miR-4476
- hsa-miR-449c-5p
- hsa-miR-4524a-5p
- hsa-miR-4524b-5p
- hsa-miR-4632-5p
- hsa-miR-4668-5p
- hsa-miR-4681
- hsa-miR-4685-3p
- hsa-miR-4713-5p
- hsa-miR-4760-3p
- hsa-miR-4763-3p
- hsa-miR-497-5p
- hsa-miR-503-5p
- hsa-miR-548v
- hsa-miR-5582-3p
- hsa-miR-561-3p
- hsa-miR-6132
- hsa-miR-6165
- hsa-miR-628-5p
- hsa-miR-629-3p
- hsa-miR-646
- hsa-miR-6511a-5p
- hsa-miR-664b-5p
- hsa-miR-6735-5p
- hsa-miR-6808-5p
- hsa-miR-6814-5p
- hsa-miR-6820-5p
- hsa-miR-6836-5p
- hsa-miR-6838-5p
- hsa-miR-6867-3p
- hsa-miR-6876-5p
- hsa-miR-6879-5p
- hsa-miR-6893-5p
- hsa-miR-6895-5p
- hsa-miR-711
- hsa-miR-7113-3p
- hsa-miR-7154-5p
- hsa-miR-761
- hsa-miR-7843-5p
- hsa-miR-8060
- hsa-miR-8072
- hsa-miR-8075
- hsa-miR-873-5p
- hsa-miR-885-3p
- hsa-miR-9-3p
- hsa-miR-940
- hsa-miR-98-5p

microRNA set: trigeminal nerve development (GO:0021559)
